Organism: Mus musculus
Source: MSigDB 2026.2.Mm, Mammalian Phenotype Ontology

Members (5):
Arl4d, Bach2, Cog6, Cxcr2, Sik3

Set: MP_INCREASED_KLRG1PLUS_CD8_POSITIVE_ALPHA_BETA_T_CELL_NUMBER
increase in the number of CD8+ alpha beta T cells that express KLRG1, a marker of effector and memory T cells
Exact source: MP:0013154
